Organism: Homo sapiens
Source: Harmonizome dataset GO Biological Process Annotations 2025
Set type: biological process
Association: gene-biological process associations from curated gene annotations
Measurement: association by literature curation

Genes (4):
EDN3, EDN2, EDN1, EDNRA

Gene list: artery smooth muscle contraction
A process in which force is generated within smooth muscle tissue, resulting in a change in muscle geometry. This process occurs in the artery. Force generation involves a chemo-mechanical energy conversion step that is carried out by the actin/myosin complex activity, which generates force through ATP hydrolysis. The artery is a vessel carrying blood away from the heart. (Gene Ontology, GO_0014824)
Link: http://amigo.geneontology.org/amigo/term/GO:0014824
